Organism: Homo sapiens
Source: Probes & Drugs

Targets (4):
- FGFR4 (fibroblast growth factor receptor 4): covalent; biochemical pActivity 6.78
- FGFR1 (fibroblast growth factor receptor 1): covalent; biochemical pActivity 8.88
- FGFR3 (fibroblast growth factor receptor 3): covalent; biochemical pActivity 7.79
- FGFR2 (fibroblast growth factor receptor 2): covalent; biochemical pActivity 8.62

Compound: PD137344
